Organism: Xenopus laevis
Source: Gene Ontology annotations
Aspect: biological process
Evidence codes: IDA direct assay; IEA electronic annotation; IMP mutant phenotype; ISS sequence or structural similarity

Genes annotated directly (7):
- lsm14a.L (LSM14A mRNA processing body assembly factor L homeolog): acts upstream of or within, IMP PMID:17074753
- patl1.L (protein associated with topoisomerase II homolog 1 L homeolog): acts upstream of or within, IDA PMID:20826699
- patl2.L (protein associated with topoisomerase II homolog 2 L homeolog): acts upstream of or within, IDA PMID:20471969; IDA PMID:20826699
- zar1.S (zygote arrest 1 S homeolog): acts upstream of or within, IDA PMID:23827238; IEA
- zar1l.L (zygote arrest 1 like L homeolog): acts upstream of or within, IDA PMID:22732570; IEA
- zar1l.S (zygote arrest 1 like S homeolog): acts upstream of or within, IDA PMID:22732570; IEA
- zar1l2.S (zygote arrest 1 like 2 S homeolog): acts upstream of or within, IDA PMID:36278895; IEA

Genes annotated directly: acts upstream of or within, ISS (7):
- fmr1.L (fragile X messenger ribonucleoprotein 1 L homeolog)
- fxr1.L (FMR1 autosomal homolog 1 L homeolog)
- ddx6.L (DEAD-box helicase 6 L homeolog)
- ybx1.L (Y-box binding protein 1 L homeolog)
- fmr1.S (fragile X messenger ribonucleoprotein 1 S homeolog)
- fxr1.S (FMR1 autosomal homolog 1 S homeolog)
- lsm14a.S (LSM14A mRNA processing body assembly factor S homeolog)

Genes annotated directly: acts upstream of or within, IEA (11):
- samd4b.L (sterile alpha motif domain containing 4B L homeolog)
- samd4a.S (sterile alpha motif domain containing 4A S homeolog)
- zar1.L (zygote arrest 1 L homeolog)
- trim71.L (tripartite motif containing 71, E3 ubiquitin protein ligase L homeolog)
- trim71.S (tripartite motif containing 71, E3 ubiquitin protein ligase S homeolog)
- cnot1.S (CCR4-NOT transcription complex subunit 1 S homeolog)
- zar1l2.L (zygote arrest 1 like 2 L homeolog)
- ireb2.L (iron responsive element binding protein 2 L homeolog)
- cnot1.L (CCR4-NOT transcription complex subunit 1 L homeolog)
- samd4a.L (sterile alpha motif domain containing 4A L homeolog)
- samd4b.S (sterile alpha motif domain containing 4B S homeolog)

Further genes annotated to more specific terms (21):
- habp4.S (hyaluronan binding protein 4 S homeolog)
- tpr.S (translocated promoter region, nuclear basket protein S homeolog)
- ago2.S (argonaute 2, RISC catalytic component S homeolog)
- dapl1.L (death associated protein like 1 L homeolog)
- ago2.L (argonaute 2, RISC catalytic component L homeolog)
- dapl1.S (death associated protein like 1 S homeolog)
- eif2s1.S
- paip2b.L (poly(A) binding protein interacting protein 2B L homeolog)
- rbm24.S (RNA binding motif protein 24 S homeolog)
- paip2b.S (poly(A) binding protein interacting protein 2B S homeolog)
- shfl.L (shiftless antiviral inhibitor of ribosomal frameshifting L homeolog)
- eif4ebp2.L
- srp9.S (signal recognition particle 9kDa S homeolog)
- cpeb1.L (cytoplasmic polyadenylation element binding protein 1 L homeolog)
- cpeb1.S (cytoplasmic polyadenylation element binding protein 1 S homeolog)
- eif4ebp2.S
- ago4.L (argonaute 4, RISC catalytic component L homeolog)
- ago3.L (argonaute 3, RISC catalytic component L homeolog)
- srp9.L (signal recognition particle 9kDa L homeolog)
- habp4.L (hyaluronan binding protein 4 L homeolog)
- rbm24.L (RNA binding motif protein 24 L homeolog)

GO term: negative regulation of translation
Any process that stops, prevents, or reduces the frequency, rate or extent of the chemical reactions and pathways resulting in the formation of proteins by the translation of mRNA or circRNA.
Identifier: GO:0017148
Synonyms: down regulation of protein biosynthetic process; down-regulation of protein biosynthetic process; downregulation of protein biosynthetic process; negative regulation of protein anabolism; negative regulation of protein biosynthesis; negative regulation of protein biosynthetic process
Parent terms: is a regulation of translation; is a negative regulation of gene expression; is a negative regulation of protein metabolic process
Regulates: negatively regulates translation
Child terms with annotated genes: miRNA-mediated gene silencing by inhibition of translation (5); negative regulation of translational elongation (3); negative regulation of translational initiation (10); negative regulation of cytoplasmic translation (10)
